testicular trophoblastic tumor
Homo sapiens, Harmonizome dataset DISEASES Text-mining Gene-Disease Association Evidence Scores

Set type: disease
Association: gene-disease associations from automated text-mining of biomedical literature
Measurement: association by text-mining

Genes (8):
CSH1, CSH2, HLA-G, TIA1, AFP, GZMB, KRT7, FASLG
